Organism: Mus musculus
Source: miEAA, NPInter precursor

microRNAs (2):
mmu-mir-27a, mmu-mir-27b

microRNA set: Mafg
